# plus-end directed microfilament motor activity

Organism: Macaca mulatta
Source: Gene Ontology annotations
Aspect: molecular function
Evidence codes: IBA biological aspect of ancestor; IEA electronic annotation

A motor activity that generates movement along a microfilament towards the plus end, driven by ATP hydrolysis. The minus end of an actin filament is the end that does not preferentially add actin monomers.

Genes annotated directly (3):
- MYO10 (myosin X): enables, IBA
- MYO19 (myosin XIX): enables, IEA
- MYO3A (myosin IIIA): enables, IEA

Identifier: GO:0060002
Synonyms: barbed-end directed actin-filament motor activity; plus-end directed actin-filament motor activity
Parent terms: is a microfilament motor activity
